GO term: triglyceride transport
Species: Homo sapiens
Database: Gene Ontology annotations
Description: The directed movement of triglyceride into, out of or within a cell, or between cells, by means of some agent such as a transporter or pore. Triglycerides are important components of plant oils, animal fats and animal plasma lipoproteins.
Identifier: GO:0034197
Synonyms: triacylglycerol transport
Parent terms: is a acylglycerol transport
Aspect: biological process
Evidence codes: IBA biological aspect of ancestor; IDA direct assay; IEA electronic annotation; IMP mutant phenotype; ISS sequence or structural similarity

Genes annotated directly (4):
- APOH (apolipoprotein H): involved in, IDA PMID:7417307; ISS PMID:7078428
- CD36 (CD36 molecule (CD36 blood group)): involved in, ISS; IEA
- CETP (cholesteryl ester transfer protein): involved in, IDA PMID:24293641; IBA; IEA
- MTTP (microsomal triglyceride transfer protein): involved in, IDA PMID:22236406; IDA PMID:23475612; IMP PMID:23749231; IDA PMID:25108285; 1 more
